# myosin II tail binding

Organism: Saccharomyces cerevisiae S288C
Source: Gene Ontology annotations
Aspect: molecular function
Evidence codes: IPI physical interaction

Binding to the tail region of a myosin II heavy chain.

Genes annotated directly (1):
- BNI5 (Bni5p): enables, IPI with MYO1 (has input MYO1) PMID:21173112

Identifier: GO:0032035
Parent terms: is a myosin tail binding; is a myosin II heavy chain binding
